# ER-dependent peroxisome localization

Organism: Sus scrofa
Source: Gene Ontology annotations
Aspect: biological process
Evidence codes: IEA electronic annotation

A process in which a protein is transported to, or maintained at, a location in a peroxisome via the endoplasmic reticulum.

Genes annotated directly (1):
- PEX16 (peroxisomal biogenesis factor 16): involved in, IEA

Identifier: GO:0106101
Parent terms: is a protein localization to peroxisome
